microRNA set: GO0055088 lipid homeostasis
Species: Mus musculus
Database: miEAA, miRWalk GO mature

microRNAs (2):
mmu-miR-7b-5p, mmu-miR-425-5p
